# L-aspartate:2-oxoglutarate transaminase activity

Organism: Escherichia coli K-12
Source: Gene Ontology annotations
Aspect: molecular function
Evidence codes: EXP inferred from experiment; IBA biological aspect of ancestor; IEA electronic annotation; IMP mutant phenotype

Catalysis of the reaction: L-aspartate + 2-oxoglutarate = oxaloacetate + L-glutamate.

Genes annotated directly (1):
- aspC (aspartate aminotransferase): enables, EXP PMID:10556573; IMP PMID:15983; IEA; IBA

Identifier: GO:0004069
Synonyms: L-aspartate:2-oxoglutarate aminotransferase activity
Parent terms: is a amino acid transaminase activity
